# NCOA1 human tf ARCHS4 coexpression

Organism: Homo sapiens
Source: Enrichr library ARCHS4 TFs Coexp
Set type: genes whose expression correlates most with the named gene across public RNA-seq samples
Resource: http://amp.pharm.mssm.edu/archs4

Genes (299):
ADGRE3, STRN, LYST, KAT2B, MAST3, RAPGEF2, CNDP1, TLR1, LNPEP, MKLN1, MAP3K5, SMCHD1, ATXN7, PDE4DIP, TRANK1, IDS, CDC14A, CR1, RBL2, UNC80, MEGF9, APAF1, HERC1, RPL23AP60, PHC3,
CLASP1, MAPK1, KMT2C, DYSF, SENP6, ANKS1B, IQSEC1, ITM2B, DDX6, VPS13B, ANK2, GNAQ, RPL23AP59, SORL1, BRD10, PADI2, GRIN2A, IRAG1, RP11-1113L8.6, CCR3, RALGAPA1, MYCBP2, NCOA2, TREML4, IPCEF1,
PPP3R1, ARAP2, ADAM22, SPOCK2, AMY2B, RP11-69H7.2, VPS13C, SSH2, MNDA, CXCR2, AKAP13, RICTOR, JMJD1C, PLXNC1, SEMA4D, CNR2, RELCH, KIF21B, TREM1, ANKRD44, KALRN, GRIN2B, GCA, NHSL2, CTSS,
SNN, GAS7, GVINP1, MARCHF8, MXD1, ARHGEF3, MARF1, ATXN1, CAMK2B, SLC60A2P1, MED13L, MTND4P24, TLR8, CTC-451P13.1, USP15, MCTP2, EIF4E3, MTCYBP19, CTB-159G17.3, GRM1, ITPKB, FOXN3, FGL2, RGS2, DLG2,
VAMP2, MTATP6P2, PPM1A, EVI2B, GIMAP8, CNOT6L, UTRN, LCP2, PLCL1, VPS8, AC063976.7, AOAH, MEFV, YPEL2, TTBK1, SPG11, DIP2B, WNK1, GAB2, TUT7, SMG1, ZSCAN18, AQP9, HECTD4, HTR2A,
TXNIP, MYO5A, CELF2, AMMECR1L, P2RY12, UBBP3, NCF2, RASSF2, CYLD, MTND2P16, TMEM170B, LYN, FYB1, PLCB1, HMGN1P14, MAP3K2, RBFOX1, ASH1L, SETX, MTND4LP5, AC115617.2, MPEG1, RP3-455H14.1, LST1, DMXL2,
ATP2B2, ARHGAP25, CCDC92, DOCK8, RYR3, CNKSR2, MAP1A, LRRK2, MYO9A, AKNA, RP11-118H4.1, PCNX1, MACF1, WIPF1, MADD, SMARCA2, CDC42SE1, OGFRL1, IL17RA, CPEB1, CPQ, KSR2, PCGF5, WDFY3, SYNE1,
AFTPH, PCLO, LPIN2, PTPN4, NAIP, RORA, RP11-350O14.18, KIF1B, PEG3, DYRK1A, DDX17, IRAK3, MTRNR2L5, GGA2, RP11-365H23.1, JAML, GABBR2, ANK3, CLEC7A, CFLAR, FPR2, RIPOR2, CAMK4, KDM6B, MTCYBP18,
TLR4, INPP4A, NR3C2, TECPR2, CHD2, RP11-47I22.4, SLC24A2, APC, BLTP1, ZZEF1, PPP1R16B, PRKCB, TET2, HYCC2, SLC12A6, AKAP11, KDM7A, GLT1D1, AGTPBP1, DICER1, FAT3, ATM, RP11-925D8.3, SMAP2, DOCK11,
SCN2B, MSL1, USF3, USP34, ATP11B, SNRK, PRDM2, TMED1, P2RY13, ARHGEF9, PREX1, PRSS40A, PTPRJ, AGO4, ZBTB18, ERBIN, KCNB1, CARD8, ARHGAP26, CLCN4, TACC1, SECISBP2L, ANKRD13D, MBNL1, PTPRC,
PHF3, MTCO2P22, GPR152, AP000769.1, PTGR3, SYNJ1, PIK3R1, MTCYBP7, AAK1, BCL6, RNF149, TMEM154, CREBBP, SYNE2, KAT6A, NLRP1, FRY, STK4, MTND4P26, KIAA0513, C2CD2L, ATP8A1, PARP8, TMEM106B, SOS2,
MTND3P25, VNN2, MTMR10, TNFRSF10C, NIBAN1, DOCK2, HIVEP2, GOLGA5P1, CPPED1, TMOD2, PIK3CA, SIK3, SAMD9L, MTMR3, UBR2, ITSN2, MED12L, VPS13D, MAP3K1, RESF1, KY, THRA, OSBPL8, RPS3AP25
